# slc9a3r1

Organism: Homo sapiens
Source: Harmonizome dataset GeneRIF Biological Term Annotations
Set type: biological term
Association: gene-biological term associations from literature-supported statements describing functions of genes
Measurement: association by literature curation

solute carrier family 9, subfamily A (NHE3, cation proton antiporter 3), member 3 regulator 1. This gene encodes a sodium/hydrogen exchanger regulatory cofactor. The protein interacts with and regulates various proteins including the cystic fibrosis transmembrane conductance regulator and G-protein coupled receptors such as the beta2-adrenergic receptor and the parathyroid hormone 1 receptor. The protein also interacts with proteins that function as linkers between integral membrane and cytoskeletal proteins. The protein localizes to actin-rich structures including membrane ruffles, microvilli, and filopodia. Mutations in this gene result in hypophosphatemic nephrolithiasis/osteoporosis type 2, and loss of heterozygosity of this gene is implicated in breast cancer.[provided by RefSeq, Sep 2009] (NCBI Entrez Gene Database, 9368)

Genes (3):
NAT9, NHERF1, RPTOR
